# regulation of actin cytoskeleton organization (GO:0032956)

Organism: Rattus norvegicus
Source: miEAA, GO Annotations indirect mature

microRNAs (4):
rno-miR-124-3p, rno-miR-133a-5p, rno-miR-200a-3p, rno-miR-141-3p
